Set: Ciliopathy
Species: Homo sapiens
Database: Harmonizome dataset DISEASES Text-mining Gene-Disease Association Evidence Scores 2025
Description: Conditions caused by abnormal CILIA movement in the body, usually causing KARTAGENER SYNDROME, chronic respiratory disorders, chronic SINUSITIS, and chronic OTITIS. Abnormal ciliary beating is likely due to defects in any of the 200 plus ciliary proteins, such as missing motor enzyme DYNEIN arms. (Experimental Factor Ontology, EFO_0003900)
Set type: disease
Association: gene-disease associations from automated text-mining of biomedical literature
Measurement: association by text-mining

Genes (1468):
CEP290, ARL13B, IFT88, RPGRIP1L, TMEM67, OFD1, NPHP1, AHI1, DNAH5, CC2D2A, BBS1, BBS4, DNAH11, KIF3A, DNAI1, CEP164, NPHP4, MKS1, IFT140, TTC21B, CCDC40, TMEM216, CCDC39, IFT20, WDR19,
IFT172, IQCB1, CPLANE1, INVS, NPHP3, BBS2, KIAA0586, RPGR, B9D1, TCTN1, BBS5, IFT80, DYNC2H1, BBS7, CCP110, BBS10, RSPH4A, DNAI2, TCTN2, PKD2, PKHD1, B9D2, IFT52, ARL3, TMEM231,
IFT27, CNTLN, KIF7, RAB8A, RPGRIP1, SHH, RSPH9, ALMS1, BBS9, WDR35, NEK8, DNAAF1, BBS12, HYDIN, PKD1, IFT74, FOXJ1, SDCCAG8, IFT43, TULP3, CEP120, IFT122, DNAH1, DNAAF3, PCNT,
CCNO, DNAH9, INPP5E, NEK9, C2CD3, SMO, TCTN3, TMEM237, RSPH1, DNAAF4, SSTR3, IFT57, DNAAF2, CEP83, IFT46, GLI3, DYNC2LI1, KIF17, CEP41, RAB3IP, IFT81, DRC2, IFT54, ARL13A, SCLT1,
DRC4, SERPINE2, ZMYND10, CSPP1, SPEF2, MCIDAS, DNAAF5, DRC1, DNALI1, GLI1, GPR161, CEP97, EVC2, KIF3B, TTC8, WDPCP, PDE6D, CEP104, RHO, SASS6, RSPH3, NEK1, NME8, ADCY3, FBF1,
NIN, SPAG6, ANKS6, LCA5, CEP135, PTCH1, IFT22, TTBK2, BBIP1, TMEM107, CFAP298, DNAH6, MCHR1, HYLS1, CEP89, CFAP43, PKD1L1, GLI2, RFX3, SPAG1, OCRL, ARMC9, EVC, KIF24, CROCC,
CFAP300, IFT38, INTU, DCDC2, CETN2, SPATA7, CEP131, TBC1D32, TMEM138, CFTR, TOGARAM1, DAW1, PLK4, CEP152, SUFU, CFAP221, CBY1, RAB11A, CEP63, USH2A, KIAA0753, RFX2, GMNC, CCDC28B, TULP1,
AK7, ZNF423, DNAH2, PIBF1, CNTROB, CFAP52, EXOC5, LZTFL1, CFAP44, CFAP53, DNAH17, KIFAP3, DRC7, ODF2, DYNLT1, PCM1, FAM161A, DZIP1L, CFAP69, TTLL6, RFX1, ZIC3, DNAH7, HTR6, VANGL2,
POC1B, FUZ, TXNDC15, SPAG17, CEP19, POC5, DYNLL1, CFAP54, TMEM17, HDAC6, CPLANE2, CEP162, NME7, ARF4, CEP250, NME5, PRKD1, RPE65, CETN1, PRPF31, KIF2A, SEPTIN2, UNC119, CFAP161, CEP192,
GLIS2, NDE1, RSPH6A, PCARE, CRX, DEUP1, DAND5, DZIP1, LRRC45, TUB, CFAP410, CCDC63, TTLL5, CEP350, DRC5, CEP170, EXOC4, STIL, CEP78, RAB23, CYS1, LEFTY2, LRRC56, TMEM218, CETN3,
CFAP70, CTNNB1, XPNPEP3, POC1A, DVL1, ABCA4, MNS1, RABIF, GUCY2D, FAM149B1, ANKS3, TTLL10, DNAJB13, NEDD9, PIH1D1, IHH, NEK10, TEKT1, EHD1, PRPH2, NEK2, RDH12, DPCD, INPP5B, MYO7A,
CEP295, TTLL3, NODAL, KIF19, AIPL1, TRIP11, EYS, CDK5RAP2, DNAJB11, TTC29, EXOC6, RAB28, CFAP57, PKD2L1, GANAB, RTTN, DNAH12, EFHC1, WDR62, CFAP74, WHRN, AURKA, AGBL5, CFAP65, MTOR,
CFC1, GAPDH, USH1G, PACRG, DYNLRB2, DNAH8, STK36, DYNLL2, GAS2L2, TGFB1, PLK1, NINL, EFCAB7, USH1C, ARMC2, HNF1B, GALNT11, DNAH10, IQCE, MAK, TTLL1, TTC21A, GRK1, C1D, CFAP61,
CEP76, PAX2, MAPKBP1, SPEF1, DVL2, ROM1, CELSR2, KIAA0319, FGF8, EXOC8, NPY2R, ADCY6, CENPF, ALB, CALM3, CFAP20, RPAP3, ARL2, PITX2, CFAP58, ENKUR, PDGFRA, MC4R, DYNLT3, TTLL9,
SCAPER, PAX6, KATNB1, CALML3, CALML6, TUBD1, ADGRV1, KIF27, CALML5, CALML4, PRICKLE1, CNTRL, TTLL4, TRIM32, PCDH15, RABL2A, TEKT2, CCDC88C, CCDC66, SPAG16, ACTB, UMOD, DDX59, CDH23, STX3,
DYNC1I2, OTX2, NEK4, QRICH2, SPICE1, CEP128, DYNC1H1, CLRN1, MUC5B, AKAP4, KIF14, TAS2R38, UNC119B, LRRCC1, CFAP47, CNGB1, ZFYVE19, DNAH14, TUBE1, CFAP45, GRK7, CFAP36, PDE6B, FLNA, RP1L1,
CELSR1, DCTN1, VANGL1, TRPV4, RCC1L, CDK20, RFX4, CCNQ, TOPORS, PRICKLE2, WDR93, PRKACA, DRC3, DRC11, CEP72, ASPM, PRKACB, SMAD9, MYH14, PRICKLE3, TTLL11, RHOA, PRKACG, RABEP1, TTC12,
DCHS1, AVPR2, KIF11, LRAT, PIH1D2, LEFTY1, TTL, PRICKLE4, TNPO1, TUBGCP6, MUC5AC, ATXN10, LUZP1, NDEL1, FGF10, CHD7, PDZD7, AQP2, SAG, RCC1, TTLL8, BICC1, AKAP3, NPHS1, CCDC78,
ATAT1, BLOC1S2, DYNLRB1, MYO5A, RP2, ODF1, ACVR2B, DISC1, NUP188, RASA1, SSX2IP, EML1, RSPH10B, MMP21, GNAT2, IQUB, RABL2B, AGTPBP1, AKT1, MAPRE3, CCDC42, PDE6A, SIX3, SEC63, ASAP1,
RUVBL2, DPY19L2, PRPF8, DNAH3, TSC2, FSIP2, IMPDH1, BMP4, CDC42, SERPINA1, TUBA1A, LGALS4, CDH17, PRKCSH, WNT5A, FGF9, CCDC146, RILPL1, CKAP5, RAB10, MPDZ, NR2E3, FGF17, FOXA2, CRELD1,
HAP1, KIF13B, ARL2BP, FGF4, AK8, FGF18, CDHR1, NEK11, MAF, CPXM2, CELSR3, PIK3R4, PXDN, PPP1R35, COL4A5, ALG8, INPP5K, NPHS2, FGF7, TBL1X, CNGA1, MYC, ARR3, TTLL7, UBXN10,
SLCO6A1, DRC9, SYNJ1, PXDNL, RFX7, CDON, INS, FGF20, FGF3, GSK3B, NEK6, KIF9, LRRC46, DRC10, FGF22, SOX9, FGF6, CDC20B, FGF5, FGF16, TP53, EGF, SOX2, DNAL1, CERKL,
COL4A3, SEPTIN12, WDR47, CFAP206, RILPL2, LEPR, CRB2, LEP, TRIM8, PHC3, MOK, TEKT3, CTTN, DZANK1, TBX1, GOLGB1, KCTD17, TJP1, NEURL4, REEP6, ELANE, CEP44, FAT4, SALL1, STK38L,
FBXL13, WNT3A, OMP, EHD3, PRPF6, LNX1, EXOC1, VPS13B, COL4A4, ZIC1, FIG4, NEDD1, SIX2, SPATA16, HCLS1, EYA1, EXOC3, PIP5K1C, DVL3, NRL, LRRC34, WNT9B, NEK5, IL13, INPP5J,
NUDC, CEP57, GOLGA2, RUVBL1, ADCY8, NKX2-2, AKAP1, L1CAM, DHCR7, RCVRN, STK11, EXOC7, EEA1, NXNL1, ANKRD6, JAG1, AKNA, SST, ADGRG1, DNAL4, CNGB3, ZIC2, KCNJ13, PLEK2, ARRB2,
POMC, AXIN2, CNGA3, PLEK, RAB5A, PTK7, IMPG2, TBR1, CDH1, CIB2, TTC23, PMCH, CDKL5, IL5, BARHL1, HSP90AA1, TBX6, RD3, DHH, ATMIN, PDE6C, SAXO1, CDK10, NMNAT1, HSP90AB1,
TUBGCP4, PRCD, NUP93, SCGB1A1, SEPTIN7, AGFG1, MAP9, DCX, TBCC, INPPL1, ISL1, KIF6, PRPF3, MERTK, PHGDH, CCDC14, MICAL3, TUBB4B, GDF1, PIK3CA, AP1S2, MCPH1, SRC, CNGA2, SCNN1B,
ARMC3, LRP2, CRB3, RABEP2, RAB8B, NKX2-1, FAM186B, DNHD1, SFTPC, PODXL, ROPN1L, PSMD2, LRGUK, FOXG1, LRRC23, ANOS1, SYNE2, CUX1, SFI1, CCDC61, RAB6A, TULP2, MEIG1, CDKL1, DCTN2,
MAP4, DYNC1LI2, CFAP77, CLN3, PIK3CB, IL1B, HOOK2, TNF, GLIS3, BCAR1, AURKC, RLBP1, H3C12, PIK3CD, H3C13, GBX2, FZD3, GLB1, CEP85, TEKT4, ULK4, H3-5, H3-4, PIK3CG, WNT4,
ARL6, CACNA1F, MOSMO, SFTPB, H3-3B, ABCA3, ADCY5, FN1, CATSPER2, NUDCD3, CEP55, MMP23B, BEST1, NUP133, CXCL8, ARF6, INTS1, PRAMEF5, BICD2, NOTCH2, AKAP9, DAAM1, EMX1, WT1, CFAP46,
TTC17, FOXC1, BPIFA1, WDR90, KATNAL2, RAB34, FOXI1, KIF3C, ANKMY2, OLIG2, E2F4, TMEM80, TUBG1, HHIP, WNT11, CC2D1A, RELN, FGFR1, KIZ, GOLGA1, RSU1, IL6, ARRB1, RAB11FIP3, CIROZ,
VSX2, CDK1, PTF1A, PAFAH1B1, KIF1A, RAB35, FOXA3, NXPH4, SAXO2, PTCH2, FOXF1, BUB1B, ROBO2, NME3, TUBB2A, RFX5, NAT14, NME9, CABP4, NOTO, TUBB3, VDAC3, EZR, NEK7, CATSPER1,
PLA2G3, HTT, EXOSC3, GPR88, KIF12, BIVM, ADAMTS9, BCL11B, MAPK3, PEX6, RGS9BP, TAPT1, NES, KIFC3, FGFR3, SNAP29, KISS1R, CFAP97D2, WNT1, MEGF8, IFNG, ANKRD11, FSCN2, SHROOM3, ARFGEF2,
KCNV2, TEX11, LAMA1, INTS8, TEKT5, ODF2L, IGF1, NPY5R, GJB2, TSEN54, NKX6-2, MPHOSPH9, SNRNP200, MACF1, GDF6, EPS15, CCDC38, ARF1, TBX5, CCDC172, MAP7, CAMSAP3, NKX6-1, VPS25, DYNC1LI1,
CLIP1, BOC, SUN5, CCDC138, MAPRE1, GAS1, PROM1, SEPTIN6, AXIN1, TXNDC2, CCDC9, DPY30, KIF2C, KATNAL1, SMAD2, FLNB, MYH9, LMX1B, USP9X, FZD6, NUP62, EGFR, AGRP, PARD3, MYCBPAP,
CDK5, EXOC3L2, COQ8B, CCDC68, TUBA4A, ROBO1, SLC41A1, MKKS, CCT2, SYNJ2, JADE1, FMR1, PLCZ1, OTOG, VCL, FOXP2, LRP5, SPATA17, DCDC2B, PRPF4, IL4, PATJ, STRC, MSX1, GREB1L,
PARD6A, FRAS1, WDR31, TSEN34, RAB19, KIF5C, DRC8, FLCN, ATOH1, MYL7, GOLPH3, PJA2, GNGT1, POMGNT1, ESPN, GUCA1A, SOX17, HNF4A, HPRT1, ADD3, TEDC1, AGBL4, FGF2, EOMES, HSPA4,
NPY, PTEN, PCDH11X, IKBKG, BRWD1, C5orf52, MICALL1, MROH2A, GMNN, CNGA4, CD2AP, NUP107, CFAP100, EXOC2, MYH10, CDKL4, MYO15A, CCDC180, MUC1, CALB1, ONECUT1, CACNA1E, CBY3, ESPL1, NKX2-5,
ARF5, PLEKHA8, PTPN11, ANK3, FREM2, TUBB, ATG5, PIP4K2A, TTC5, CUL3, FOXH1, FGFR2, ZPR1, DTHD1, CENPE, UBR5, CDH2, TERT, NOS2, SPDEF, SH2B1, STT3A, SMAD3, CDC20, TEX9,
WDR73, TUBB2B, DLG5, MAP2K1, SCRIB, AOAH, PACS1, ANKRD26, CD4, SEPTIN4, AK1, GPRASP2, CUBN, GNAT1, USP8, TMEM217, SPATA4, LOX, ACTN4, ADGB, WNT7A, RAB17, VHL, ARF3, STAT3,
VLDLR, FBN1, LRRC74A, NOG, MYB, SNTN, RP9, GABARAP, ATM, POTEF, MYH6, INPP4A, SAV1, RHEB, SIM1, AURKB, RP1, KIF2B, CWC27, EXOC6B, LHX1, TOM1L2, IL17A, ORC4, CDPF1,
NIT2, CCDC92, NR5A1, GFAP, ERICH3, SEC61B, POMT1, HOOK3, ARL16, PKD1L3, TBC1D31, TAS2R20, RCAN2, POMT2, DNAJC7, TUBA1C, SPAST, IL33, PIKFYVE, ACTR3, VAMP7, MECP2, CDH16, MAN1A2, KLC3,
TP73, GRK2, ADCY10, ZMYND12, FSD1, C1orf87, ARHGAP1, FOXN4, WAS, RARS2, CCDC192, AK9, TSEN2, PKDREJ, CABYR, TXN, CCDC136, NRXN1, CASP3, CDK2, CCDC120, AQP1, OPN1SW, BDNF, FKRP,
CLCN5, CCDC13, NUDCD2, GNRH1, APTX, TUBB4A, ORC6, PKN2, GDNF, CHEK1, RAPGEF4, CCNL2, DYNC1I1, MYCBP2, LRRK2, DNASE1, TMEM11, DRD1, ZP2, PDE4C, CFAP299, PRAMEF7, LHX4, RUNX2, COL2A1,
SLIT3, SIX1, ODF4, LEF1, TEDC2, KIF21A, DAZ1, PIK3C3, SMC3, EBF2, CCDC87, POU5F1, ATG16L1, NTRK2, E2F5, ITPR1, TP63, RAB29, DYRK2, GSN, CCND1, ADGRG2, MYL2, NOTCH1, TSLP,
GATA4, CADPS, TAS2R19, BIN1, MYO9A, SLC26A8, POSTN, FLNC, SLC12A2, PACSIN2, DOCK1, RAB39B, NUP205, NTN1, SPEM1, HGSNAT, INPP4B, RMND5A, USP48, TRAPPC3, SMURF1, TSSK6, CCNA2, TTC9C, CCT5,
ROPN1, PCSK6, LAMB1, FHAD1, SCNN1G, KMT2D, FGF13, FOXP1, C12orf76, NUP85, TMTC1, RIPPLY2, AKT3, SLC12A1, IL1A, RNASE3, KIF4A, PCSK1, AFP, LMX1A, NEUROG2, ACE, TMX1, GPSM2, PCP4,
NANOG, TUBA8, MYO5B, HAND2, PMFBP1, CCL2, TEX15, FFAR4, PAICS, EMX2, KRT5, DACT1, HOOK1, ULK1, CRP, TPPP3, KRAS, IRX6, LRCH3, BSND, TCOF1, NIT1, RBFOX3, PDGFA, RIMBP3,
ELMOD1, CCNA1, CD8A, PIEZO1, RFX6, LTF, CFAP126, AVIL, BMP7, MALL, TAS2R13, KIFC1, REN, RAB36, TTLL2, HIF1A, SLC26A4, EHMT1, COL4A1, SPATA3, PSMD5, TMC6, LRP6, CPM, SMARCC1,
ATRIP, AGXT, KLF4, FTO, FANCB, IL10, SHCBP1L, ELMO1, SKP1, HAUS5, JHY, KLHL7, SBF1, ELOVL4, KISS1, BMP2, CACNA1C, PAX7, TMEM269, LMBR1, FKTN, CNTNAP2, DMRT2, CNTF, CTRL,
PYDC1, CEND1, CDC14A, CCDC170, SPTBN2, CLDN24, PDGFRB, SPATC1L, FBXW5, ALX4, ZC3H11D, BRCA1, CACNA1A, WRAP73, GPC1, CNKSR2, CC2D2B, TBP, TPRA1, PRAMEF10, NUMA1, CCDC18, PTGES3, INSR, EN1,
WNT8A, CD300C, RDX, FZD9, TTC1, PTPRU, IMPG1, FREM1, GJA1, ARHGDIA, CCDC81, TRAPPC2, TTBK1, APOL1, KIF15, CCL11, WDR44, NUP98, SMARCAL1, CDS1, CTSC, CHM, RSPO1, MAPT, ARMC12,
SATB2, SPAG5, VCP, CYLD, WDR81, TRPC1, SNAI1, CCL24, NEK3, GATA3, KIF5A, VPS4A, LAMA5, ACTRT1, NIPBL, RAC2, MARCHF7, USP38, DBN1, SOX10, CLGN, CUL1, MRAP2, TGIF1, INTS10,
RAP2B, PROKR2, KATNBL1, SNX14, LSM2, SCIN, TANGO2, CNTN3, PPT1, KCTD13, CITED2, MICAL1, CLTCL1, PPARG, MAP7D3, STAT1, GUCA1B, SNX27, ELN, DHODH, UNC5C, DNAJB1, DGKE, CFL1, CORO2B,
ARID1B, RAPGEF3, CDT1, DBX1, FYCO1, MAP1B, INTS6, VAC14, HOXB7, COL1A1, PI4KB, FBXO41, ETV5, TGOLN2, TLR4, KSR2, ROBO3, DLEC1, CHMP1A, CLCN4, IGF1R, CDKL3, PSKH1, JUN, RANBP2,
HHAT, CTNS, IRX3, YWHAE, STAT6, ARHGEF2, TSC1, NUBP2, MARK4, MED13L, TUBGCP3, ACAN, SOS1, PAX8, CRB1, ROR2, NOS1, NUP37, HESX1, WASL, KCNA3, CYP4V2, FAN1, SIRT2, ITSN1,
DLG4, NEUROD1, GUCY2F, STRA8, SLC12A3, DNMBP, HAVCR1, CCDC8, ELMOD2, KIAA0319L, APP, NEDD4L, PVALB, SP7, PTK2B, CAV1, TRPM1, CLTC, INPP5D, TGFBR1, ATG7, TTN, SEC61A1, PCNA, WNT7B,
PXN, ANK2, KIF16B, ULK3, AK2, GALNTL5, PROK2, CLASP1, EN2, RNF2, WWTR1, GUCA1C, PACSIN1, GGA1, TSLIG3C, OAZ3, TBC1D21, GAPDHS, ARSG, CSF2, DIAPH1, TRIM71, FBN2, ATP4A, NUMBL,
AMPH, SEPTIN1, ELMOD3, RAPSN, GLA, INPP5A, SAXO6, NF1, PDE1C, ZUP1, TRPC6, GABARAPL2, PLCD1, TRAM1, DMXL2, TPPP2, ANO1, CFAP97
